tyrosinemia
Caenorhabditis elegans, Alliance of Genome Resources disease annotations

An amino acid metabolic disorder that involves impaired break down of the amino acid tyrosine.

Identifier: DOID:9275
Synonyms: FAH deficiency; fumarylacetoacetase deficiencies; fumarylacetoacetase deficiency; fumarylacetoacetase deficiency disease; fumarylacetoacetase deficiency diseases; Hereditary Tyrosinemia
Parent terms: is a Metabolic Brain Diseases, Inborn; is a amino acid metabolic disorder
Child terms with annotated genes: tyrosinemia type II (1); tyrosinemia type I (1); tyrosinemia type III (1); hawkinsinuria (1)
Evidence codes: IEA electronic annotation

Associated genes (1):
- tatn-1 (Tyrosine aminotransferase): implicated via orthology, IEA based on TAT (Hsa)

Further genes annotated to more specific terms (2):
fah-1, hpd-1
